NONHSAG039553
Homo sapiens, miEAA, NPInter mature

microRNAs (4):
- hsa-miR-374c-5p
- hsa-miR-655-3p
- hsa-miR-1197
- hsa-miR-532-3p
